Pathway: Intracellular Signalling Through Prostacyclin Receptor and Prostacyclin
Species: Mus musculus
Database: SMPDB, Enrichment Map gene sets
Identifier: SMP0000354
Note: members projected from human orthologs

Genes (7):
- Adcy2 (adenylate cyclase 2)
- Gnb1 (guanine nucleotide binding protein (G protein), beta 1)
- Gngt1 (guanine nucleotide binding protein (G protein), gamma transducing activity polypeptide 1)
- Myl3 (myosin, light polypeptide 3)
- Mylk (myosin, light polypeptide kinase)
- Prkacb (protein kinase, cAMP dependent, catalytic, beta)
- Ptgir (prostaglandin I receptor (IP))
